Organism: Homo sapiens
Source: Enrichr library Rummagene signatures
Set type: gene sets mined from supplementary tables of open-access papers
Resource: https://rummagene.com/

Labelled down (62):
NR3C2, PPP2R2C, ADCY5, VAV3, PATL2, TCL1A, FBXO15, TLE6, SPATA33, ANKS6, RAMP1, IL16, PCBP4, CCDC127, FAAP24, MPP4, IVD, ABCB1, TDRD9, ACTG2, RPH3A, BLK, ENO3, DTNBP1, MYO16,
CDH12, BUB1B-PAK6, RIMBP2, CFAP53, ADGRB1, FAM220A, SLC38A8, AOAH, EDN3, ZNF841, TTC5, TAS1R1, CABYR, SLC6A5, LOXHD1, ZFR2, TMEM101, QDPR, SF3B5, ZNF836, COL1A2, ZNF786, NEK3, FAM220BP, ERC2,
ZNF267, MPP2, NRN1, FBLN7, RND1, GFRA2, DNAH11, GRIK4, HABP2, HSPA1L, PAK6, CFTR

Set: PMC9473489-CTM2-12-e990-s010.xlsx-five Down DEGs list-Unnamed 8
Study: PMC9473489
